# Thra (thyroid hormone receptor alpha)

Organism: Rattus norvegicus
Source: TFLink, small- and large-scale evidence

Targets (1):
- Myh6 (myosin heavy chain 6)
